Organism: Homo sapiens
Source: Enrichr library Jensen COMPARTMENTS
Set type: proteins located in a subcellular compartment
Resource: http://compartments.jensenlab.org/

Genes (10):
CTNS, GFAP, HTT, LRRK2, LAMP2, STUB1, GAPDH, HSPA8, PHLPP1, RAB7A

Gene set: chaperone-mediated autophagy translocation complex
